Pathway: Catecholamine Biosynthesis
Species: Homo sapiens
Database: SMPDB, Enrichment Map gene sets
Identifier: SMP0000012

Genes (3):
DDC TH PNMT
